# PMC11627398-pone.0315219.s005.xlsx-MTF1-symbol_MTF1

Organism: Homo sapiens
Source: Harmonizome dataset Rummagene Transcription Factor Associations 2026
Set type: transcription factor
Association: gene-transcription factor associations from automated text-mining of biomedical literature
Measurement: association by text-mining

Genes (2360):
NT5C3A, JAG1, RDH5, ZNF189, SLC35E2B, MTHFD2, KATNIP, USP38, IGF2R, CCPG1, AKR1C3, RTCA, FLOT1, RNF145, FCGR2A, DACH1, TTC8, HCK, TMEM158, CD302, RETN, BCL3, NRDC, SLC2A1, ZDHHC7,
SSC5D, CLEC5A, HSD17B11, FBXO38, IL1RN, LILRB3, PRPF38B, EXT1, COP1, ATP6V0E1, ABAT, SAMSN1, MMADHC, SLC31A2, ARHGAP26, RAC2, ANKH, MFAP3, S100A16, CYFIP2, SLC26A6, VAMP3, PSMC6, LEF1, RBCK1,
HNRNPUL1, MAP7D1, CEACAM1, TWF2, ZDHHC6, ATG7, ABHD2, SDHAF3, H1-10, HYCC2, SECTM1, SPI1, NDRG1, EIF3L, SRSF8, SSR1, SIGLEC10, MED4, UNC50, STEAP4, CLEC2B, ZMPSTE24, SLC49A4, TMEM255B, RBPJ,
GYPC, NEIL2, CARD16, GPR160, EGFR, ABRACL, TOM1, PHTF1, RNF114, TBCEL, BTK, RAP2C, RHOU, MFSD11, CMTM6, TGFA, RGS18, HBM, CORO2A, RPL3L, DNAJC6, PNPLA1, GNAQ, HADHB, LIG4,
TMEM86B, OSCAR, GMPR2, TTC9B, IFNAR1, MYO10, GPCPD1, SYTL3, CTSA, ZNF281, NLRC4, CLEC1B, LY75, RPS6KA1, PATE2, PTX3, CLDND2, SLC1A5, CAPN1, HMGCR, FNBP1, CAST, HAS1, ACAA1, LACTB,
ZDHHC20, BBOF1, CDC37, PPT1, ZNF350, SHOC2, ADAT1, EGFL8, AOAH, TMX1, SELENOS, ADGRE1, G0S2, H2AC7, IDH1, TYMP, MAFG, ITPRIPL2, CUL2, CASP4, TMED7, ATXN2, XPO6, ANP32E, SLC17A5,
CD274, PROSER1, GOLPH3, ORM1, SEC11A, RLIM, LOC102724250, RAB3D, ARLN, IL17RA, PSAP, P2RY14, ERLIN2, PTPN6, PLAGL1, KL, LILRA3, DPH3, COMMD2, GOLGA1, TMLHE, MTMR6, HBE1, EIF4E3, TSPAN7,
C1GALT1C1, SLC25A44, ARID5A, MYL12A, H2BC21, PRAM1, SLC9D1, ST6GALNAC4, ZNF652, SLTM, GAPT, SLC67A1, STX11, UHRF1, CEP19, ZNF814, RBM22, EIF4G3, TEFM, DERL2, NHLRC3, CTR9, AGL, ATP6AP1, KLHL8,
DPF2, GNG10, MAP3K5, VPS35, SVIL, COA5, ATG16L2, SLC2A3, OSBP2, SKI, NKAP, SAA1, LAMTOR3, AZI2, HARS2, CENATAC, LEPROT, IFNGR1, CHMP4A, TM9SF2, VNN2, IL1R2, TMEM140, VSTM1, LRRC47,
GK, IDS, BPI, SPTSSA, PIK3CB, UBE2L3, CASP5, IL10RB, PIWIL4, GCA, GALNS, MSRB1, ACOT13, PUS3, DNAJB2, PECAM1, FRAT1, IFITM2, ACTN1, TDRD9, HLA-F, STMP1, ABHD16B, KDM3B, BOD1L1,
GALC, CAMKK2, TACC3, C11orf16, HAPSTR1, LRRK2, DENND3, SLC35A1, SRPK1, EFR3A, PI4KA, NEK7, ARHGEF37, MVP, SNAP23, DHRS9, LRIF1, STAM2, ENPP7, CA4, TBK1, FPR1, TNS1, UGP2, CNPY3,
ZNF721, PBDC1, PPP4C, MMP9, LMO2, SNX18, RRM2B, BCKDK, SGMS1, KIF13A, SLC11A1, TRPS1, PAFAH1B1, PTGS2, ATP13A3, UBC, PAPSS1, ARG1, ZNF791, NXF1, RNF166, WSB1, SUCLA2, KCNJ15, MFAP1,
ABHD5, RNF138, SCPEP1, SPAG1, EAPP, SEC24A, MRM1, COX8A, SLC25A40, PIM3, CD82, MTURN, TRIM56, PSMB3, RAB27A, ARSB, OAS1, ABCA5, ZNF200, HENMT1, ZNF267, EZH2, ANTXR2, DEGS1, FUNDC1,
CHMP2A, GALNT4, DLK2, HLA-B, NPL, CFLAR, HEPACAM2, MAP3K11, ANXA3, GCLC, GLT1D1, CACUL1, PRKAA1, INHBA, CYP4F2, PTPRC, SOCS3, MYO18A, MAML1, SERTAD2, CD93, NMRK1, MACF1, ST6GALNAC3, DDOST,
PPIL4, HSPB9, ANKRD6, ACAP2, NFE2, SUCNR1, SLCO4C1, KIDINS220, SLC16A6, CPPED1, EIF4H, TERF1, NMNAT1, RALA, ATP9A, SNAPC2, TRIQK, WIPI1, ST8SIA4, NAPRT, GALNT9, CYP4F22, LRRC4, WDR41, DPM2,
FAM170A, RGS3, FOSL2, MCL1, MICU1, LCP1, YOD1, TASL, ATXN3, HPGD, TSHZ3, FGR, JMJD6, BST1, APOL6, DGAT2, STXBP2, IL40, PSMA4, ACSL3, CXCL1, CD44, THAP1, CYYR1, MISP,
ATP11B, ENO1, GLB1, HERC5, MANBA, GUK1, SUSD6, SLPI, PDK3, RIPK1, AK3, FNDC4, ASPH, ACSL4, MCTP1, ASL, STX3, ABHD17A, ATF6, ZNF586, RCSD1, SLC6A6, SAXO4, KLF5, ITGAV,
DPP8, NFKBIZ, PLEK2, MSRA, DLD, GPR137B, ACOT9, CYRIA, IRAK3, OMA1, FAM20A, CTBS, GMFG, ATP6V0B, TNPO3, EAF1, IER5, BMX, FCGR1A, HGF, OSTM1, SDF2, SHCBP1, H2AC18, HLA-C,
SEC16A, BRCC3, FGD4, RPA4, SLC35A5, ZNF564, CERT1, PCYT1A, KLF1, CCAR1, C1RL, NFAM1, GYPA, ABHD18, FAM217B, FHOD1, RNF20, FBXO6, MYO1F, RHCE, AKAP10, COPA, CYSTM1, TECPR1, CDK5RAP3,
STN1, VDR, CD63, ZNF341, NDUFB9, PPP1R3B, MARK2, CTCF, DDN, PSTPIP2, ANO10, CFP, PCP2, GPR65, XIAP, TMEM120A, TLR10, MAGOH, IDI1, PDCD6IP, TENT2, IRF2BPL, TIMP1, VPS33B, NIT1,
RNF4, HIBCH, IL13RA1, RILPL2, STXBP3, FFAR2, MAPK14, ARHGAP27, CYBC1, MKKS, E2F3, CTSS, TNFAIP6, PIGA, RHOG, LINC02983, SLC14A1, PDGFC, TSPAN5, SESTD1, INPP1, LPCAT2, TACSTD2, SBNO2, COTL1,
VOPP1, DCP1A, KLHL2, ZEB2, CPT1C, ERICH1, SLU7, JAK2, FOXN2, PLEKHM3, CAPG, ELF1, SLC4A1, PILRA, DOK3, ZSWIM9, DNAJC5, IL18R1, CNBP, GK5, CEACAM8, ATP2B4, ILK, FBLN2, TCN1,
LRRFIP1, TRIM38, NLRC5, FAM178B, IGF2, DNAJB6, ANKRD55, ABCG2, CNEP1R1, EBPL, RFC5, EXOC8, LIMK2, FADD, SYCP2, ABCB9, ENTPD1, LILRA2, GPR27, CRK, PI3, GIT2, MKNK1, INTS12, PRMT2IP,
TIPARP, NBEAL2, SLC38A2, DAPP1, LAP3, BCL6, VEZF1, MAP4K4, CLIC1, GAPDH, TACC1, PROK2, TYK2, IL4R, IKBIP, ZHX2, UBE2K, GALNT1, TPD52L2, ZYX, LRRFIP2, ATP10D, CBX3, MNDA, FKBP15,
NUP153, RACGAP1, KIAA0319L, IQCE, FUT7, MGAM, FKBP1B, PARP4, TTI1, IL18RAP, GMCL1, CR1, CISD2, S100A9, AP1G1, MR1, TIMP2, RILP, SPECC1L, DMTN, GMNN, RAB11FIP2, JKAMP, NCBP3, ZNF776,
RNASE3, PARP9, TRAK2, CA2, PACSIN2, MYBL1, FAM194C, IL18, CLEC4D, KDM6B, FLOT2, TMF1, PDE2A, ANKRD27, RPAP3, GJA9, DNTTIP1, PPM1N, APMAP, ANXA1, FRAT2, PIGB, IL15, SEC23B, KIN,
UBE2L6, OFD1, SLC39A5, TDRD7, PHF20L1, AFG2B, PFKFB2, NIBAN1, OSTF1, GSKIP, JAML, CREB5, SCFD1, ARPC2, NDUFAF1, F8, DOCK8, PTPRE, CD59, SPTY2D1, EDEM2, CHCHD7, SAMTOR, GRB10, TUBB2A,
PFN1, SDHAF2, SLC6A16, WDR37, ZFP36L1, TTC14, MS4A6A, SSBP3, GNG5, SCAF11, MFSD1, NCOA7, AMPD3, ICE1, HSPA1A, HIF1A, NBN, NKIRAS1, OSBPL11, DOCK5, CCDC47, ST3GAL6, PTAFR, LRPAP1, ZNF432,
ABCA13, BLOC1S6, ACSL5, CNTRL, ACOX1, GALNT3, TECPR2, PECR, TOPBP1, MMUT, SQOR, DPP3, FAM13B, GALNT7, DTX3L, PIK3AP1, BCAS2, BRCA2, TRIP4, CSNK1D, TUBA1C, IFI35, SLC38A9, UBE2E1, NEMF,
CMTM2, LILRA6, IGFBP7, PIK3CG, ATP6V1B2, TCF15, MTX1, APOBEC3A, IFIT2, CD55, CDC73, ITGAL, SCYL3, EPG5, CAMK2G, PLPBP, RGS10, SAMD9L, C9orf72, WWP2, CUTC, PGM1, MITD1, LARGE2, THUMPD1,
NICOL1, OPLAH, KIAA0930, DIP2B, PABPN1, COPB1, DEK, C8orf76, NELFB, MYOZ1, BTN3A2, OLIG1, ITGAX, PLGRKT, PPP1R18, STING1, HDGFL3, RNF146, MIDN, ZNF780A, GPR146, HHEX, TM6SF1, STAM, BST2,
IL2RG, LXN, IFITM1, ATG3, BICRAL, HBZ, TNFRSF1A, RHOT1, VPS41, OSBPL2, ALDH2, RAB14, MAML3, SH3BP2, KIAA0513, NCKAP1L, ELOVL1, IAH1, NDUFS2, OASL, REL, TMEM59, GYPE, TMEM71, LITAF,
C6orf89, SCP2, GYPB, GPSM3, PTPN12, CKAP4, SH2B2, SRSF4, KIAA0040, MEF2A, TDP2, DRC8, FPGT, OSBPL9, SRA1, SH3KBP1, SMAP2, MAP3K20, PAG1, RARRES2, SPCS3, PSMB9, GNS, RAB32, IGSF6,
ZNF623, ARHGEF40, FSD1L, VCPKMT, CDC50A, EHBP1L1, PXK, HINT3, CCR1, CHST15, ITPRID2, RASSF3, ARMCX3, CARMIL3, TAF13, TERF2IP, RNF34, MAP3K1, SLC6A8, STARD3NL, MAST3, DECR1, CYP1B1, KRT1, CARS1,
UPB1, LASP1NB, RNF135, PHF21A, STAT5B, RNF111, DHTKD1, PHF12, FERMT3, NFKB1, CBLL1, CD46, NR3C1, CTSZ, AMPD2, USP4, DCPH1, FMNL1, HAT1, DDIAS, SLC25A39, LNPK, WBP4, KRTDAP, TMOD1,
TMT1B, LRG1, ZDHHC19, ERCC5, ADGRE2, NRBF2, MICB, SIPA1L2, GBE1, SELL, SPATA25, ORMDL2, SSH1, FAM168A, TIFA, NSRP1, GBP5, TRIM6, UBE4A, FBXO33, RTP4, PFKFB4, CLEC4A, AGXT2, GBP2,
BTBD8, AGPS, PAXIP1, MT-ND6, USP3, CD58, BLVRB, RAP1GAP2, ETFDH, TPST2, SLC6A19, EDEM3, RFX2, PLSCR1, CMTM4, CEBPB, SORL1, LY96, BSG, SRGN, SNX14, BAZ2B, RANBP6, NCF4, CD177,
INTS8, TBL1X, PGK1, ZFAND3, IGF2BP2, ZNF467, LBR, STXBP5, C9orf78, RHBDF2, MLLT1, SMPDL3A, HSPA6, PRDM5, UPP1, PAQR9, ZNF12, BLOC1S1, SPPL2A, SMARCD3, ZFAND6, NADK, CLEC14A, LYSET, PRKCD,
GMPR, TUBA4A, GAB2, TNFSF13, LRRN1, KANSL1, BTBD19, ABHD13, EPS15, METRNL, SLC37A3, HSDL2, HLA-G, ABCC10, MX2, OTUD1, VAV1, PRPS2, GSDMD, WLS, LAPTM4A, PAM, PPIP5K2, SNX6, WBP1L,
C1D, TET2, SIRPB1, TICAM2, HSPE1-MOB4, PDLIM5, RSPRY1, VRK2, ZNF319, STIMATE, CWC22, PIGF, PPM1B, ERI1, UAP1, IQGAP1, NBPF10, CYTH4, TXN, KDM2A, NABP2, DDX60, MAVS, F11R, SEC61G,
RIPK3, ACER3, TMOD3, ANKRD9, UBE2R2, VIM, PNPLA6, RNF24, TRAPPC12, WDFY3, DHRS1, AZIN1, PCDHA10, HEMGN, NUDT4, TMEM33, ARPC1A, MOB1A, RFESD, FFAR3, ATP8B4, RUBCNL, HNRNPH2, CDC123, HIP1,
PLXDC2, UBE2D3, N4BP1, SASH3, PARP6, ZNF684, BLOC1S5, PI16, TNFSF10, PICALM, PSMD13, MSL1, EMB, YWHAQ, RNASEL, SLK, ALOX5, CBFA2T3, RAB5C, KLK14, TCAP, LYPLAL1, P2RY8, HERPUD2, PSMD7,
GLTP, HK3, MLXIP, DSC2, ALDOA, ISCA1, PLP2, HMGXB4, MIA3, JPT1, USP32, PADI2, ARFGAP3, PAN3, SNX20, ACADM, CHPF, SLC26A8, RPIA, VAV3, LRRN3, CA5A, KYAT3, IRAG2, H2BC12L,
CSF2RA, YTHDF3, YIPF4, SIGLEC7, ADAM8, NGLY1, DNAJC13, LENG8, CDA, UGCG, RUFY2, CEP192, MGAT4A, PSMB8, BCLAF3, ATP6V0D1, VWA5A, RAB9A, FBXO3, TMCC2, ACD, FOLR3, SPAST, SOD2, QSOX1,
SNX10, PGLYRP1, EBLN2, KLHL6, CD53, GRB2, SYNE1, KPNB1, VPS4B, TFEC, HNRNPLL, H2BC12, SPRTN, PPM1M, SLC24A4, CSK, SEPHS2, PRPF38A, RECQL, DOCK11, ANAPC4, ACAD8, SNRNP48, LDHA, RAB5IF,
PHC2, PXN, IRF9, TUT4, C2CD5, SERPINB1, SAT2, IL6R, CFAP107, MLKL, MASTL, APC, CD38, SMCO4, MRC2, PRELID1, IDNK, GRK1, MFF, TLR6, LCP2, ALPK1, SLC40A1, ARPC3, EMILIN2,
CD14, LCN2, ZNF587, BORCS8, SSR2, NEDD4, FAM174A, ACSL1, INPP5D, TP53INP2, PRP4K, TRIM52, NUDT5, TMEM123, RHD, CPSF3, ADAD2, NPEPPS, PDHA1, MAN2B2, KIF3B, EHD1, KEL, PKN2, TLR2,
SERPINB2, TMEM131L, HDGFL1, IFNAR2, SLC31A1, PPCDC, BLTP3B, C2orf68, ALYREF, PHACTR2, RNASE2, QTGAL, KDM1B, AFTPH, KANSL1L, KLHL7, GNPAT, OS9, LAMTOR2, ZNFX1, GRPEL1, CHPT1, GPR52, SLC71A1, NBR1,
RMI1, SEPTIN6, PHKA2, MSL2, PLEKHF2, SHKBP1, ADAM9, RALB, HLA-E, XRN2, SERPINA1, FECH, RTN3, APOBEC3B, NAGK, BLOC1S2, ARMC5, LTK, DMTF1, THOC5, YIPF1, STX12, UBQLN2, STK38L, SIGLEC9,
ELMOD2, PLAUR, HS2ST1, LIN7A, TBXAS1, KPNA2, TIGAR, RGS19, SRBD1, NPC2, DBI, ANP32A, FAR2, ME2, TLE3, ZNF763, HORMAD1, MSRB2, FKBP5, NDUFAF7, NDUFB3, VMP1, PLEK, PPCS, MACROH2A1,
CUL3, PEF1, LYN, WASHC4, UBA3, ATP6V1C1, FCN1, ZKSCAN1, FIS1, APOBR, BNIP3L, LYST, TM7SF3, ACTN4, ATP6V1A, TMEM154, ARHGEF12, H2AC6, FGF13, SP110, LBH, TMUB2, PGM2, SYF2, HAUS6,
CCDC112, H4C8, ASPHD2, CR1L, FAM228B, TMCO6, CCNA1, CNTD1, CMTR1, FXYD3, YWHAB, MSS51, THEMIS2, RAB33B, INAFM1, HMGB2, POLK, CXorf38, WDR20, CACNA1E, IQCF6, ANXA11, SLCO3A1, BCL2L1, CKLF,
EVI2A, PCDHB12, NAT1, SIRPA, PLAC8, ADGRG3, ELOC, HCLS1, TNFAIP8, MINDY3, CCDC126, FCGR3A, DNAJC3, RIGI, G6PD, PHOSPHO1, S100A11, BRI3, DOP1B, TBC1D2, SLAMF7, IRS2, DHX16, SPOPL, DENND10,
SLC4A1AP, GBA1, TMEM167A, ANKRA2, FIG4, DYNLT1, PLIN3, SOAT1, CST7, SACM1L, NOD2, SNX2, SFT2D2, SLC45A4, TYROBP, MBD6, EFHD2, TP53I3, FBXL5, VPS9D1, CTSC, C8orf44-SGK3, PDZD8, MXD1, ARL3,
RAD23B, DPM1, ZNF230, RBM6, PCMT1, TRIM34, IL1R1, B3GNT3, TAOK3, TRIM33, ITGAM, CAB39, NAXD, DNASE1L1, ZNF516, CEP135, AKAP13, CCDC71L, PEBP4, IARS2, SHISA5, CEP350, MGME1, RPS6KC1, AGFG1,
ZSWIM6, TGOLN2, PGD, C16orf54, TOB1, HEATR5A, PPP2R3C, SAMD9, TTC32, PYCARD, ACP3, MBOAT2, RAF1, SENP7, CYP4F3, HLX, KIF1B, VPS25, RBMS1, RBM10, GNAI2, SOS2, BTBD10, PSME3, SLC22A15,
SLC2A14, DDX39A, C6orf120, APH1B, ADM, HBD, DDX23, GPR84, PSMD1, LMNB1, HBQ1, NSFL1C, FCGR2C, NUP58, CHD8, LPIN3, SNW1, ARHGEF6, NPRL3, CMC1, SLC9A8, RUNDC3A, UBLCP1, KCNJ2, PREX1,
CSF2RB, ELF4, GGTLC2, TREML2, CD48, MICALL1, SLC12A9, IGFALS, TNFRSF1B, RC3H1, TOR1AIP2, SLC71A2, CRLF3, WASHC3, GTF2H2, YIPF3, PDCD6, CLN5, PRKACA, COCH, DOCK4, S100A6, GLA, TAP1, RNFT1,
PATL1, MED29, OLFM4, SYTL1, CLEC4E, FBXL20, SCT, SESN3, VCPIP1, TTC9C, PADI4, TUT7, COLGALT1, SIRT7, TFR2, ARID3A, CYBB, TRIM21, HEXB, GTF2B, MAN2B1, SLC9A6, ORC4, ACKR1, FNDC3B,
PEX11B, RNF144B, ARRDC3, CLK4, PGS1, RMDN1, ARHGAP9, PELO, TRIM25, TM2D3, DSE, SAMD14, MILR1, SIPA1, MORC3, SLC30A1, PBX1, UBXN2B, AIM2, MARK3, GMFB, RTN4, REPS2, RAP1GAP, LILRB1,
VAMP4, CDC42EP3, TBC1D10C, RBM5, ACTR1A, MAPRE1, MON1B, CHUK, LPGAT1, TSNAX, MTDH, PPID, BCAM, HAUS4, ANO7, CHSY1, GJD4, KRT86, TRAPPC10, LAPTM5, ZBED11, FBLN7, LYPLA1, P2RX1, DHRS7B,
CYBA, TAF12, SLA, PLD1, TLR5, TIPE2, LEMD3, HMBS, OSGIN1, ZNF217, ADIPOR2, AGA, NRN1, RAB2B, TBCA, DUSP22, KCNE3, KLC3, LEO1, CMTR2, TCIRG1, YIPF5, MBOAT1, TRAPPC6B, CA1,
AMZ2, ZFP36, RAB1A, SESN2, MSL3, WDR82, EP300, NCF1, DYSF, LYSMD2, ANXA5, MSRB3, WDSUB1, LASP1, CAPZA2, RSKR, RBM23, CIDEB, RSBN1L, GYG1, ETV6, ASAP1, NSMF, CSAD, MERTK,
GALNT14, USP47, VPS37A, ZNF354A, ZNF438, DDX59, TRIML2, ZNF143, MBNL3, CHRND, GNB1, TMEM60, MFN1, RBMXL1, TMEM168, RBM7, PLEKHO2, NKG7, TRIM22, TGFB1, IL1A, AHSP, EPB42, WDR47, NABP1,
SEPTIN7, NUFIP2, PGGT1B, ARFGEF1, LRRC57, POR, GCH1, INSIG2, IRF7, RIN3, TANK, CPT2, THBD, IRF1, MARCKS, TSPAN2, WNT10B, ARID4A, PTBP3, GGNBP2, RFLNB, SERINC1, ZSCAN29, RASA2, FCER1G,
MTMR4, CLIC2, CDS2, GM2A, IRAG1, NCSTN, H2BC5, ZUP1, YTHDF2, H2BC9, PHF11, ARL5B, FLVCR2, MTIF2, GSAP, CPD, WARS1, RAB24, RGL2, SDHC, C18orf32, EPB41, CEBPD, RNF141, CASP1,
CEACAM21, H2AC8, SLC35A3, ENTPD7, MEGF9, FAM114A2, TUBGCP3, FGL2, SELENBP1, MYL12B, RP2, HDAC4, GALNT2, ZFYVE26, MYOF, ZBED1, NSUN7, MANSC1, NCOA1, SPCS1, OTULINL, PPTC7, AGTPBP1, ADCY3, FMR1,
MVB12A, COX15, NFU1, MCTP2, POMP, MICU2, METTL9, LAMTOR5, KLF10, PPP1R15B, HSBP1, PAF1, DERA, FAM32A, ELMO2, ARCN1, HSPB1, CDK7, ZXDC, SRP9, VPS37B, ALPL, RNF139, ITM2B, ATXN1,
XRN1, USP48, TSEN34, TMEM260, NIPBL, ARL11, BCAP31, CCNH, MYD88, SLC20A1, TLR4, AKIRIN2, ICAM3, PCDHA9, BID, MXI1, KLHL5, RGL4, CTNNAL1, PRPF8, PSMB4, TTC13, TAPBP, IMPDH1, RELCH,
TMEM167B, CST2, ARRDC4, SIAH2, ETV4, SBF2, GNB4, ADD3, SNX27, EMC2, RNF44, GLRX5, TRPM6, SEC22B, CTNNA1, DHFR, TVP23B, ZBTB34, XRCC4, SEC24D, NLRP3, ETS2, RBM47, UBL3, ASCC2,
GPI, RAB20, FANCL, FPR2, PSTPIP1, MINDY1, RHAG, ALCAM, IER3, VCF1, CDC40, RNF213, LYSMD3, TSPO, WIPF1, MTF1, ARHGAP4, RBP2, PLBD1, HARS1, GDI1, OAT, FES, PPP4R1, CAMTA2,
DUSP11, C2orf69, SETD1B, PIAS1, INTS6L, H4C4, AP5B1, GSTK1, RAB13, PLEKHG1, RAB31, ZCCHC9, GPATCH2L, OR1F1, TRIB1, KLF6, P2RY13, WAC, CTSD, AGTRAP, SEMA6C, ATL3, ST13, PTPN18, C5AR1,
CHMP3, CHCHD1, AQP9, KLHL12, KATNA1, ERFE, CRNKL1, SEMA4D, PSMD12, CPNE3, MAP3K3, DENND6A, RIT1, SON, PARP12, CIB1, PTTG1IP, DUSP3, ANKRD28, ZNF106, TBCK, RAB8A, TNFSF13B, SCO2, LYRM1,
HPSE, ROPN1L, C3AR1, TRPM5, PPP1R3D, BIK, PCSK1N, RASA1, DCAF12, CCZ1B, ADRB2, CRBN, TM9SF1, SMAD1, SNX4, MTMR1, GK3, CHMP5, FCAR, TOR1B, HBG1, GLRX, MT3, ZNG1A, RAB8B,
LCOR, SHOC1, NANS, FAR1, ANPEP, CLEC12B, NEU1, NFIL3, PLXNC1, GPANK1, NPTN, H2AZ1, SLC36A1, ALAS2, ITGB2, MYL4, CUX1, MCEMP1, ADORA2A, UBXN7, SOX6, ATP6V1H, H3-3A, TENT5C, CAP1,
DSN1, SPTLC1, ANKRD22, ASPDH, CCDC28A, TMEM69, HNRNPU, MAGT1, MMP25, CELF2, KMT2E, NME6, FCGR3B, VPS54, TRMT1L, DMXL2, ANKRD13A, KRCC1, TENT4B, COMMD8, SCAF8, CTNNB1, EXOC6, C1orf162, CD300LF,
PLA2G4A, IFITM3, SMAP1, SLC15A3, PRR11, KCTD7, MED6, CD164, ADAR, PRM2, NME8, LAMP2, TSPAN14, CARTPT, STPG3, BTNL3, MBD4, UBE2S, DIAPH2, BORCS7, PSMD6, CELA2B, HSD17B7, SRI, TDG,
MS4A4A, PTGER2, REV3L, B3GNT5, LIN37, ALAS1, MX1, RBBP8NL, GLMP, APLP2, IER2, NAMPT, KREMEN1, NLRP12, HPS5, RLF, STRADB, SGTB, IMPA1, KGD4, MYADM, HAGH, WIPF2, NEDD1, HTATIP2,
FDPS, SELPLG, RNPC3, EXOSC4, MCMBP, CHKB, TNFRSF10C, OPTN, PROZ, C3orf62, NINJ1, SEL1L, S100A12, KCNF1, PTEN, CSGALNACT1, CAPN3, USB1, TAF9B, SLC16A5, DUSP18, RMND5A, DYNC1LI1, RUMY1, KANK2,
BORCS5, EVI2B, BARX1, EXOC1, N4BP2L2, ADIPOR1, DUSP15, BMAL1, ERLIN1, FCGRT, TMEM185B, ZMYM5, STK3, BATF2, ZNF468, ARID2, MAP3K8, DDX60L, NT5C2, ELL, ASAH1, ARL8A, TBC1D8, GAS7, FASTKD3,
FEM1C, LSP1, AKAP19, BPGM, KIAA0232, GOLGA5, JAK3, TM2D1, NQO2, WNT1, SIRPB2, CSGALNACT2, CYB5R4, BIN2, FAM53C, SMNDC1, GMIP, C2orf76, DHRS12, BCL2A1, UMAD1, VSIR, BAZ1A, SH3GLB1, QPCT,
LST1, UBE2D1, C16orf89, GIN1, RAB7A, ZBP1, SKAP2, SH2D3C, TRIM27, AP1B1, SLC46A3, STK11IP, PYROXD1, GBP3, RAB10, HDAC1, SECISBP2L, CCP110, RAD23A, RAB11A, RUNDC1, ALOX5AP, IL1B, MOSPD2, ARL8B,
IL1RAP, SMIM3, MINDY2, FAM193A, TLR8, CSF3R, LMBRD1, TXNRD1, HELZ, RIPOR2, SENP6, C1QB, ZYG11B, PSMA7, SERPINA5, VTI1A, SORT1, PSMB10, KMT5B, GRN, DPEP2, VPS26A, ARL6IP5, DNAJA4, ANKRD17,
GOLGA4, CHMP2B, MAP2K6, NIN, ZMYM1, GGH, SLC27A3, STOM, SSH2, MAPK8IP2, EVPL, VGF, CASP3, ITCH, SOD3, MIMS2, C20orf204, ZNF136, PHGR1, BASP1, TPK1, DHRS13, ACVR1B, AMMECR1L, DR1,
C7orf25, ADAMTS3, XK, DDAH2, AQR, FYB1, TTI2, DTNBP1, LTB4R, CPQ, FAS, APBB1IP, SMN1, MKRN1, NUDT19, ZNF700, UBR5, TMEM170B, COG3, DPY19L3, TPP1, FKBP1A, TMED10, SLC12A6, ARPC1B,
RFXANK, TMBIM6, USP30, F5, BTN3A3, TSLIG1, LRTM2, MTM1, ANKS1A, POLI, RBM42, NTNG2, PSMB7, RRAGD, HP, ZBTB41, XRCC5, SMIM15, PCOLCE2, SRARP, PPP1R12A, ATP7A, ANXA4, RPS6KA3, DDX41,
STK10, ATF1, SLC16A1, AGO4, MTPN, NNAT, LTF, SIGLEC5, APPL2, ITGA7, ZBTB6, SAMHD1, HOXD11, DUOXA2, DCLRE1C, CLK1, ZC3H7A, APAF1, RCHY1, PYGL, SLC8A1, RPS27, KLHL28, SPTLC2, SOD1,
HK2, S100P, DENND4B, DGAT1, AIG1, SLC22A4, DENND5A, FAM177A1, KLF7, PRKAR1A, PFKFB3, HSPBAP1, PKM, ADGRD2, FBXO9, LPXN, PLA2G2D, CERK, MICAL1, STX7, LAIR1, TLCD3B, SMOX, GADD45A, CHIT1,
RNF185, ZNF654, PELI1, GJB6, NIPSNAP2, RNPEP, UBE2J1, CANT1, CNIH4, ESRP2, TGFBR1, PRR14, NAIP, DOC2B, ADAM10, JUNB, CDK5RAP2, ZNF587B, CTDSP1, IMPA2, TMEM165, ARPC5, LAMP1, KBTBD7, ACTR2,
GLRX2, XAF1, SLC28A3, ZBTB48, CAT, SUMF1, GRAMD1A, FAM8A1, SNCA, DHFR2, GIMAP2, TRIM58, ART5, MGST1, ADAMTS16, GOLGA6L4, LGALS8, RNF149, RAC1, SULT1B1, CORO1A, SEMA4A, B4GALT5, ZFYVE16, GNAI3,
PPP1R21, CXCR2, NIPSNAP3A, CARD6, RASSF2, ITM2A, PSEN1, TLR1, ODC1, PCNX1, MAFB, IFNGR2, RPA2, FGD3, STAT1, VNN1, UBR7, ARHGEF3, CEPT1, LCLAT1, LILRB2, CARS2, PGAM1, DRAM1, IPO11,
RASGEF1A, GLIPR2, MOSPD1, CBX1, IFI16, EGLN1, FERRY3, ERO1A, CHD1, SLC61A1, NCOA2, FSAF1, GFUS, HIPK3, SLC25A37, BRD2, CCDC69, GET1, BNIP2, TADA2B, IMMT, TREML4, PRR13, TAOK1, PIP4P2,
TUBA1A, MKLN1, ANKHD1, IRF2, MMP8, TINF2, S1PR4, NCF2, FHIP1B, SEC24B, TSPO2, JOSD1, FAM110B, IFI30, GCLM, CXCR1, GBP1, ARRB2, UEVLD, ZNF274, SRP54, FAM107B, S100A4, DHRS7, NUMB,
FBXW2, IFRD1, SLBP, TOR1AIP1, LGALS3BP, TLCD4, KCNE1, SMIM5, PRPF3, RALGAPA2, SLC51A, ABCD3, CDADC1, MGRN1, HOOK3, YJEFN3, CPNE2, RNF13, TCF7L2, SP100, ATP11A, ABHD3, SRRD, QNG1, ESAM,
SPINK4, FHL2, SLC25A28, ABCA1, NMI, WSB2, SYK, MYOG, CDKN1B, ZNF322

Study: PMC11627398
